# UBB

Organism: Homo sapiens
Source: miEAA, miRTarBase mature

microRNAs (42):
hsa-miR-3187-5p hsa-miR-4260 hsa-miR-4295 hsa-miR-576-5p hsa-miR-130a-3p hsa-miR-4799-5p hsa-miR-760 hsa-miR-615-3p hsa-miR-100-5p hsa-miR-2467-3p hsa-miR-6884-3p hsa-miR-365b-3p hsa-miR-130b-3p hsa-miR-382-5p hsa-miR-301b-3p hsa-miR-6860 hsa-miR-4671-3p hsa-miR-99a-5p hsa-miR-486-3p hsa-miR-4263 hsa-miR-3678-3p hsa-miR-18a-3p hsa-miR-4259 hsa-miR-4738-3p hsa-miR-454-3p
hsa-miR-495-5p hsa-miR-92a-1-5p hsa-miR-1285-3p hsa-miR-5690 hsa-miR-181b-5p hsa-miR-301a-3p hsa-miR-2054 hsa-miR-4724-5p hsa-miR-365a-3p hsa-miR-5189-5p hsa-miR-26b-5p hsa-miR-3666 hsa-miR-653-3p hsa-miR-1287-5p hsa-miR-148b-5p hsa-miR-612 hsa-miR-1227-5p
